Miller-Dieker lissencephaly syndrome
Saccharomyces cerevisiae S288C, Alliance of Genome Resources disease annotations

A syndrome characterized by classical lissencephaly and distinct facial features and has material basis in submicroscopic deletions of 17p13.3, including the LIS1 gene.

Identifier: DOID:0060469
Synonyms: chromosome 17p13.3 deletion syndrome; MDCR; MDLS; MDS; MDS chromosome 17p13.3 deletion syndrome; Miller-Dieker lissencephaly
Parent terms: is a lissencephaly; is a autosomal dominant disease; is a chromosomal deletion syndrome
Evidence codes: IEA electronic annotation

Associated genes (4):
- DPH1 (2-(3-amino-3-carboxypropyl)histidine synthase): implicated via orthology, IEA based on Dph1 (Mmu)
- PAC1 (Pac1p): implicated via orthology, IEA based on Pafah1b1 (Mmu)
- BMH1 (14-3-3 family protein BMH1): implicated via orthology, IEA based on Ywhae (Mmu)
- BMH2 (14-3-3 family protein BMH2): implicated via orthology, IEA based on Ywhae (Mmu)
